Gene list: Hyperinsulinism diffuse
Species: Homo sapiens
Database: Enrichr library Rare Diseases GeneRIF ARCHS4 Predictions
Set type: genes associated with a disease
Resource: https://www.ncbi.nlm.nih.gov/gene/about-generif

Genes (200):
A1CF, ABCA5, ABCC8, ACACB, ACAT1, ACVR1C, ADCYAP1, AKAIN1, ANKRD40, ANO5, ANXA7, ARFGEF3, ARHGAP1, ATP6V1G1, BMP5, CADPS, CASR, CBX6, CDC42BPA, CFC1, CFC1B, CHGB, CHP1, CIROZ, CLTRN,
CNTN4, COA3, CPE, CPEB4, CRYZ, CSNK1A1, CYP4V2, CYSTM1, DEPP1, DHRS7, DNAJC12, DNAJC3, DYNLT3, EDN3, ELAPOR1, ENPP2, ENPP5, ENTPD3, EPB41L4B, EPHX2, ERICH5, ERLN, ERO1B, ETNK1, FAM174B,
FAM3B, FAM47E-STBD1, FAM76A, FNIP1, FXYD2, FXYD6-FXYD2, G6PC2, GAD2, GAS2, GCG, GCK, GCNT4, GDA, GLRA1, GOLT1A, GPD1, GPX3, HADH, HEPACAM2, HMGCLL1, IAPP, ICA1, INS, INS-IGF2, KCNK16,
KCNK3, KCNMB2, LIMCH1, LIN7C, LMBRD1, MAFA, MAOA, MARVELD2, MAST3, MIA2, MIER1, MLXIPL, MOB1B, MPC2, MRLN, MT1F, MYO3A, NAA20, NEUROD1, NKX2-2, NPTX2, PALS2, PAPSS2, PARM1, PARVB,
PBLD, PCMTD1, PCSK1, PCSK2, PDX1, PEMT, PFKFB2, PGRMC2, PHKG1, PHYH, PLCXD3, PNPO, PPM1H, PPP1CB, PPP1R1A, PRELID3B, PRXL2C, PTEN, PTPN3, PTPRN, PTPRN2, QPCT, RAB33B, RAB3B, RBP4,
RCAN3, REEP3, REG3A, RFX6, RIMBP2, RIN2, RNF128, RP11-385J1.3, RP11-407N17.3, RPH3AL, RRAGD, SAMD12, SAR1B, SCG2, SCG3, SCG5, SCGB2A1, SCGN, SCIN, SCP2, SEC11C, SEC22B, SHISAL2B, SIM1, SLC16A12,
SLC25A34, SLC29A4, SLC2A13, SLC30A8, SLC3A1, SLC5A1, SLC7A8, SMIM22, SMPDL3A, SRPRB, SSR1, SSR4, SSTR3, STBD1, STRN3, SUSD4, SYNGR4, SYT13, SYT14, SYT7, TBC1D24, THAP5, TLK1, TM4SF4, TMED4,
TMED6, TMEM176B, TMEM236, TMEM33, TMEM37, TMEM59, TMEM61, TMOD1, TOM1L1, TOR1AIP2, TPD52, TSPYL1, TTC22, TTC39A, TTR, TVP23B, TXLNA, UCN3, UNC5CL, USH1C, WNT4, WSB2, WSCD2, ZDHHC2, ZNF483
